# microcytic anemia

Organism: Xenopus tropicalis
Source: Alliance of Genome Resources disease annotations
Evidence codes: IEA electronic annotation

An anemia that is characterized by a low normal mean corpuscular volume (MCV) (less than 80 fL) and is defined by the presence of small, often hypochromic, red blood cells in a peripheral blood smear.

Associated genes (4):
- tmprss6 (transmembrane serine protease 6): implicated via orthology, IEA based on TMPRSS6 (Hsa)
- dnm2 (dynamin 2): implicated via orthology, IEA based on Dnm2 (Mmu)
- mx1 (MX dynamin-like GTPase 1): implicated via orthology, IEA based on VPS1 (Sce)
- dnm1l (dynamin 1-like): implicated via orthology, IEA based on VPS1 (Sce)

Further genes annotated to more specific terms (113):
calr, mhc1-uba15, XB5810166, mhc1-uba16, gstm1, sftpa, LOC105946938, ins, mhc1-uba5, tert, mhc1-uba16.2, slc11a1, yars2, mhc1-uba12, mhc1-uaa, LOC100494645, mhc1-uba7.4, atrx, LOC101735171, mdfic, kat5, lars2, mhc1-uca, tm7sf2, LOC116406860,
pon2, mhc1-uba14, cfb, LOC100489750, XB990108, lbr, hbe1.2, gh2, ppp1r15b, LOC116406858, apoe, fcgr1, LOC101734132, fcrlb, mhc1-uba13.2, mr1l, hbe1, slc4a1, hscb, mhc1-uba7.6, ephb4, glrx5, app, LOC100494460, fcrla,
LOC100490728, slc11a2, apcs.2, tf, hba1, mhc1-uba1.2, trnt1, XB5745823, mhc1-uba7.3, mhc1-uba6, gpx1, slc40a1, mhc1-uba4, alb, LOC100490752, c1qa, MGC108147, alas2, mhc1-uba7.2, mhc1-uba2.2, LOC100487769, apob, LOC108644479, mhc1-uba13.3, crp.1,
LOC100492409, cst8, ireb2, piezo1, gstt1, XB5728872, fn1, LOC100489659, mhc1-uba7.5, gsr, abcb7, mhc1-uba16.3, tnf, il6, LOC100490829, XB5960289, col1a1, crp.2, hspa9, LOC100489587, itga2, hbs1l, mhc1-uba13.4, apcs.3, mhc1-uba13,
il1b, slc25a38, azgp1 (provisional), hamp, LOC100494132, gata1, mhc2-dab, atp7a, hbg2, XB5886928, bcl11a, mhc1-uda, LOC101730495

Identifier: DOID:11252
Synonyms: Anemia, Hypochromic Microcytic, with Defect in Iron Metabolism; IRIDA; Iron-Handling Disorder, Hereditary; Iron-Refractory Iron Deficiency Anemia; Pseudo-Iron-Deficiency Anemia; TMPRSS6-RELATED CONDITION
Parent terms: is a anemia
Child terms with annotated genes: hypochromic microcytic anemia (64); thalassemia (63); hemolytic disease of the fetus (13); sideroblastic anemia (11)
